# complex cortical dysplasia with other brain malformations 5

Organism: Caenorhabditis elegans
Source: Alliance of Genome Resources disease annotations
Evidence codes: IEA electronic annotation

A complex cortical dysplasia with other brain malformations that has material basis in autosomal dominant inheritance of heterozygous mutation in the tubulin beta 2A class IIa (TUBB2A) gene on chromosome 6p25.

Associated genes (1):
- tbb-4 (Tubulin beta-4 chain): implicated via orthology, IEA based on TUBB2A (Hsa)

Identifier: DOID:0090135
Synonyms: CDCBM5
Parent terms: is a autosomal dominant disease; is a complex cortical dysplasia with other brain malformations
